RAB29
Homo sapiens, Harmonizome dataset MSigDB Cancer Gene Co-expression Modules

RAB29, member RAS oncogene family.  (NCBI Entrez Gene Database, 8934)

Link: http://www.broadinstitute.org/gsea/msigdb/cards/GNF2_RAB7L1
Set type: co-expressed gene
Association: gene-gene associations by co-expression of genes across collections of microarray samples
Measurement: gene expression by microarray or RNA-seq

Genes (34):
- SUN2 (Sad1 and UNC84 domain containing 2)
- GPR65 (G protein-coupled receptor 65)
- PTGER2 (prostaglandin E receptor 2)
- BTN3A3 (butyrophilin subfamily 3 member A3)
- CD247 (CD247 molecule)
- CYTH1 (cytohesin 1)
- APOBEC3G (apolipoprotein B mRNA editing enzyme catalytic subunit 3G)
- PLAAT4 (phospholipase A and acyltransferase 4)
- CCL4 (C-C motif chemokine ligand 4)
- KLRC3 (killer cell lectin like receptor C3)
- ARL4C (ARF like GTPase 4C)
- GNPTAB (N-acetylglucosamine-1-phosphate transferase subunits alpha and beta)
- GSAP (gamma-secretase activating protein)
- RASSF1 (Ras association domain family member 1)
- RUNX3 (RUNX family transcription factor 3)
- GZMA (granzyme A)
- TES (testin LIM domain protein)
- PRKCH (protein kinase C eta)
- TRD (T cell receptor delta locus)
- NKG7 (natural killer cell granule protein 7)
- CYTIP (cytohesin 1 interacting protein)
- RAB29 (RAB29, member RAS oncogene family)
- STK10 (serine/threonine kinase 10)
- CTSW (cathepsin W)
- ABHD17A (abhydrolase domain containing 17A, depalmitoylase)
- KLRF1 (killer cell lectin like receptor F1)
- IL2RB (interleukin 2 receptor subunit beta)
- BIN2 (bridging integrator 2)
- PRF1 (perforin 1)
- NCR3 (natural cytotoxicity triggering receptor 3)
- GZMH (granzyme H)
- JAK1 (Janus kinase 1)
- PTPN4 (protein tyrosine phosphatase non-receptor type 4)
- KLRD1 (killer cell lectin like receptor D1)
